50nM_dasatinib vs ctrl_K562 (Human) [19651622]
Homo sapiens, Harmonizome dataset SILAC Phosphoproteomics Signatures of Differentially Phosphorylated Proteins for Drugs

Study: PMID:19651622
Set type: drug perturbation
Association: protein-drug associations by differential phosphorylation of protein following treatment of cells with drug
Measurement: protein phosphorylation by SILAC

Increased phosphorylation (37):
AKAP11, BABAM1, C1orf116, CEP170, DNAJB1, DYNC1H1, EEF2K, HDAC1, MAP1A, MARK4, MFAP1, MIER1, NAV1, NIPBL, OSBPL8, PALLD, PEX1, PHIP, PNISR, PRP4K, PTRH1, RNF220, RPLP0, SAFB, SEC16A,
SF3B1, SLC4A7, SNRNP70, SRRM1, SRRM2, SRSF9, SUGP2, SUGT1, TP53BP1, VAMP8, VPS50, ZDHHC23

Decreased phosphorylation (88):
- TNIK (TRAF2 and NCK interacting kinase)
- TAL1 (TAL bHLH transcription factor 1, erythroid differentiation factor)
- ERMAP (erythroblast membrane associated protein (Scianna blood group))
- MEF2C (myocyte enhancer factor 2C)
- SPINDOC (spindlin interactor and repressor of chromatin binding)
- ADAM9 (ADAM metallopeptidase domain 9)
- CACNA1D (calcium voltage-gated channel subunit alpha1 D)
- YES1 (YES proto-oncogene 1, Src family tyrosine kinase)
- ZNF768 (zinc finger protein 768)
- CHD7 (chromodomain helicase DNA binding protein 7)
- CENPA (centromere protein A)
- DHX29 (DExH-box helicase 29)
- PRKCB (protein kinase C beta)
- RCSD1 (RCSD domain containing 1)
- TBC1D14 (TBC1 domain family member 14)
- PTTG2 (pituitary tumor-transforming 2)
- HEPH (hephaestin)
- EBNA1BP2 (EBNA1 binding protein 2)
- TOR1AIP2 (torsin 1A interacting protein 2)
- ZC3H18-DT (ZC3H18 divergent transcript)
- ANKRD13D (ankyrin repeat domain 13D)
- ZFYVE16 (zinc finger FYVE-type containing 16)
- IFT46 (intraflagellar transport 46)
- SMG1 (SMG1 nonsense mediated mRNA decay associated PI3K related kinase)
- PPP1R14A (protein phosphatase 1 regulatory inhibitor subunit 14A)
- PITX1 (paired like homeodomain 1)
- CCDC88C (coiled-coil and HOOK domain protein 88C)
- ADD2 (adducin 2)
- SCML2 (Scm polycomb group protein like 2)
- STK26 (serine/threonine kinase 26)
- SPAG7 (sperm associated antigen 7)
- RET (ret proto-oncogene)
- TOMM22 (translocase of outer mitochondrial membrane 22)
- VEGFA (vascular endothelial growth factor A)
- MTFR1 (mitochondrial fission regulator 1)
- RUNX1 (RUNX family transcription factor 1)
- DUT (deoxyuridine triphosphatase)
- CAPRIN1 (cell cycle associated protein 1)
- WNK4 (WNK lysine deficient protein kinase 4)
- PAXIP1 (PAX interacting protein 1)
- PPP4R1 (protein phosphatase 4 regulatory subunit 1)
- RPUSD2 (RNA pseudouridine synthase domain containing 2)
- MAPT (microtubule associated protein tau)
- F2RL3 (F2R like thrombin or trypsin receptor 3)
- RER1 (retention in endoplasmic reticulum sorting receptor 1)
- PSMD2 (proteasome 26S subunit ubiquitin receptor, non-ATPase 2)
- LENG1 (leukocyte receptor cluster member 1)
- RBMY1A1 (RNA binding motif protein Y-linked family 1 member A1)
- PNKP (polynucleotide kinase 3'-phosphatase)
- ODAD4 (outer dynein arm docking complex subunit 4)
- PFKFB1 (6-phosphofructo-2-kinase/fructose-2,6-biphosphatase 1)
- DDX60 (DExD/H-box helicase 60)
- GOLGA4 (golgin A4)
- RAD9A (RAD9 checkpoint clamp component A)
- SH2B3 (SH2B adaptor protein 3)
- L3MBTL2 (L3MBTL histone methyl-lysine binding protein 2)
- TACC1 (transforming acidic coiled-coil containing protein 1)
- YRDC (yrdC N6-threonylcarbamoyltransferase domain containing)
- CBFA2T3 (CBFA2/RUNX1 partner transcriptional co-repressor 3)
- CCDC9 (coiled-coil domain containing 9)
- CCDC61 (coiled-coil domain containing 61)
- SAMD1 (sterile alpha motif domain containing 1)
- ILKAP (ILK associated serine/threonine phosphatase)
- GPAT3 (glycerol-3-phosphate acyltransferase 3)
- SAMSN1 (SAM domain, SH3 domain and nuclear localization signals 1)
- TRPS1 (transcriptional repressor GATA binding 1)
- CSF1 (colony stimulating factor 1)
- NUP58 (nucleoporin 58)
- ZFP91 (ZFP91 zinc finger protein, atypical E3 ubiquitin ligase)
- ARID3A (AT-rich interaction domain 3A)
- TNKS2 (tankyrase 2)
- ZFP36L2 (ZFP36 like 2 zinc finger CCCH-type)
- SSBP4 (single stranded DNA binding protein 4)
- NBEAL2 (neurobeachin like 2)
- TNFRSF17 (TNF receptor superfamily member 17)
- C10orf71 (chromosome 10 open reading frame 71)
- TNRC6A (trinucleotide repeat containing adaptor 6A)
- ABL1 (ABL proto-oncogene 1, non-receptor tyrosine kinase)
- PAK1 (p21 (RAC1) activated kinase 1)
- MYB (MYB proto-oncogene, transcription factor)
- TNK1 (tyrosine kinase non receptor 1)
- TCF12 (transcription factor 12)
- LCP2 (lymphocyte cytosolic protein 2)
- REPIN1 (replication initiator 1)
- UNG (uracil DNA glycosylase)
- PLD1 (phospholipase D1)
- PRMT5 (protein arginine methyltransferase 5)
- HECW2 (HECT, C2 and WW domain containing E3 ubiquitin protein ligase 2)
